# abnormal cardiac epithelial to mesenchymal transition

Organism: Mus musculus
Source: Mouse Genome Informatics, Mammalian Phenotype annotations of single-gene genotypes

anomaly in the process by which endocardial cells of the atrioventricular canal or the outflow tract lose their epithelial characteristics, delaminate from the endocardial sheet, become migratory and invade the cardiac jelly, and develop mesenchymal characteristics eventually forming both the endocardial cushions required for septum and atrioventricular valve formation and the cushions of the outflow tract that form the conotruncal septum

Genes whose perturbation gives this phenotype (18):
- Sox7 (SRY (sex determining region Y)-box 7): Sox7<tm1.1Dsco>/Sox7<tm1.1Dsco> PMID:37000005
- Snai2 (snail family zinc finger 2): Snai2<tm1Grid>/Snai2<tm1Grid> PMID:18663143
- Pofut1 (protein O-fucosyltransferase 1): Pofut1<tm1.1Ysa>/Pofut1<tm1.1Ysa> PMID:18547789
- Ptpn11 (protein tyrosine phosphatase, non-receptor type 11): Ptpn11<tm1Bgn>/Ptpn11<+> PMID:19251646
- Epha3 (Eph receptor A3): Epha3<tm1Abn>/Epha3<tm1Abn> PMID:17046737
- Cybb (cytochrome b-245, beta polypeptide): Cybb<tm1Din>/? PMID:32655758
- Has2 (hyaluronan synthase 2): Has2<tm1Jam>/Has2<tm1Jam> PMID:10930438
- Hhex (hematopoietically expressed homeobox): Hhex<tm1Cwb>/Hhex<tm1Cwb> PMID:15459110
- Notch1 (notch 1): Notch1<tm2Agt>/Notch1<tm2Agt> PMID:17303760
- Smad6 (SMAD family member 6): Smad6<tm1Glvn>/Smad6<tm1Glvn> PMID:10655064
- Mycn (Mycn proto-oncogene, bHLH transcription factor): Mycn<tm1Fwa>/Mycn<tm1Fwa> PMID:1459450
- Myl7 (myosin, light polypeptide 7, regulatory): Myl7<tm1(cre)Krc>/Myl7<tm1(cre)Krc> PMID:14573518
- Senp2 (SUMO/sentrin specific peptidase 2): Senp2<Gt(AN0727)Wtsi>/Senp2<Gt(AN0727)Wtsi> PMID:20417598
- Efna1 (ephrin A1): Efna1<tm1Jinc>/Efna1<tm1Jinc> PMID:20960543
- Erbb3 (erb-b2 receptor tyrosine kinase 3): Erbb3<tm1Gne>/Erbb3<tm1Gne> PMID:9362461
- Zfpm2 (zinc finger protein, multitype 2): Zfpm2<tm1Sho>/Zfpm2<tm1Sho> PMID:10892744
- Hey2 (hairy/enhancer-of-split related with YRPW motif 2): Hey2<tm1Gess>/Hey2<tm1Gess> PMID:17303760
- Ssr1 (signal sequence receptor, alpha): Ssr1<Gt(ble-lacZl)16Brr>/Ssr1<Gt(ble-lacZl)16Brr> PMID:17015483

Identifier: MP:0008825
Synonyms: abnormal cardiac epithelial to mesenchymal transformation; abnormal endocardial-mesenchymal transformation
Parent terms: is a abnormal cardiovascular development
